# nervous system

Organism: Danio rerio
Source: Alliance of Genome Resources curated wild-type expression
Aspect: zebrafish anatomy
Further genes annotated only to more specific terms: 7494

A regulatory system of the body that consists of neurons and neuroglial cells. The nervous system is divided into two parts, the central nervous system (CNS) and the peripheral nervous system (PNS).

Genes expressed here (148):
- adar (adenosine deaminase RNA specific): (Pharyngula:Prim-5, RNA in situ) PMID:36127363
- adarb1b (adenosine deaminase RNA specific B1b): (Pharyngula:Prim-5, RNA in situ) PMID:36127363
- akap12b (A-kinase anchoring protein 12b): (Segmentation:14-19 somites, RNA in situ) PMID:17575056; (Segmentation:20-25 somites, RNA in situ) PMID:17575056; 1 more
- arl13a (ARF like GTPase 13A): (Segmentation:1-4 somites, RNA in situ) PMID:30009987; (Segmentation:20-25 somites, RNA in situ) PMID:30009987; 1 more
- arl13b (ARF like GTPase 13B): (Segmentation:10-13 somites, RNA in situ) PMID:30009987; (Segmentation:1-4 somites, RNA in situ) PMID:30009987; 1 more
- ascl1b (achaete-scute family bHLH transcription factor 1b): (Segmentation:10-13 somites, RNA in situ) PMID:26329351
- asxl1 (ASXL transcriptional regulator 1): (Hatching:Long-pec, RNA in situ) PMID:33483612
- atp1a3a (ATPase Na+/K+ transporting subunit alpha 3a): (Pharyngula:Prim-15, RNA in situ) PMID:27725766
- atp1a3b (ATPase Na+/K+ transporting subunit alpha 3b): (Segmentation:20-25 somites, RNA in situ); (Pharyngula:Prim-5, RNA in situ); 1 more
- atp1b2a (ATPase Na+/K+ transporting subunit beta 2a): (Larval:Day 5, RNA in situ); (Larval:Protruding-mouth, RNA in situ)
- atp1b3b (ATPase Na+/K+ transporting subunit beta 3b): (Larval:Day 5, RNA in situ)
- atp6v0cb (ATPase H+ transporting V0 subunit cb): (Hatching:Long-pec, RNA in situ); (Larval:Day 5, RNA in situ); 3 more
- aurka (aurora kinase A): (Pharyngula:Prim-5, RNA in situ) PMID:20625580; (Hatching:Long-pec, RNA in situ) PMID:20625580
- aurkb (aurora kinase B): (Larval:Protruding-mouth, RNA in situ) PMID:20625580; (Hatching:Long-pec, RNA in situ) PMID:20625580; 1 more
- bhlhe22 (basic helix-loop-helix family, member e22): (Segmentation:20-25 somites, RNA in situ); (Segmentation:14-19 somites, RNA in situ)
- boc (BOC cell adhesion associated, oncogene regulated): (Segmentation:10-13 somites, RNA in situ) PMID:25001599; (Segmentation:20-25 somites, RNA in situ) PMID:25001599
- cables1 (Cdk5 and Abl enzyme substrate 1): (Pharyngula:Prim-5, RNA in situ) PMID:21268180
- cacnb1 (calcium voltage-gated channel auxiliary subunit beta 1): (Hatching:Long-pec, RNA in situ) PMID:16368137
- camk2d2 (calcium/calmodulin dependent protein kinase II delta 2): (Pharyngula:Prim-5, RNA in situ)
- carm1 (coactivator associated arginine methyltransferase 1): (Pharyngula:Prim-5, RNA in situ) PMID:22016767
- casp20 (caspase 20, apoptosis-related cysteine peptidase): (Pharyngula:Prim-5, RNA in situ) PMID:29791492
- casp21 (caspase 21, apoptosis-related cysteine peptidase): (Larval:Day 4, RNA in situ) PMID:29791492
- casp3a (caspase 3, apoptosis-related cysteine peptidase a): (Hatching:Long-pec, RNA in situ) PMID:29791492; (Larval:Protruding-mouth, RNA in situ) PMID:29791492; 1 more
- ccnb1 (cyclin B1): (Segmentation:20-25 somites, RNA in situ)
- cdon (cell adhesion associated, oncogene regulated): (Gastrula:Bud, RNA in situ) PMID:25001599
- chuk (component of inhibitor of nuclear factor kappa B kinase complex): (Segmentation:14-19 somites, RNA in situ) PMID:22609198
- churc1 (churchill domain containing 1): (Pharyngula:Prim-15, RNA in situ) PMID:17521969
- coro7 (coronin 7): (Pharyngula:Prim-5, RNA in situ) PMID:37891482
- cplx2a (complexin 2a): (Larval:Day 5, RNA in situ); (Pharyngula:Prim-25, RNA in situ); 2 more
- cpt1aa (carnitine palmitoyltransferase 1Aa (liver)): (Pharyngula:Prim-5, RNA in situ) PMID:41307307
- crk (CRK proto-oncogene, adaptor protein): (Hatching:Pec-fin, RNA in situ) PMID:34268820; (Larval:Protruding-mouth, RNA in situ) PMID:34268820; 4 more
- crkl (CRK like proto-oncogene, adaptor protein): (Hatching:Long-pec, RNA in situ) PMID:34268820; (Pharyngula:Prim-5, RNA in situ) PMID:34268820; 4 more
- dkk3a (dickkopf WNT signaling pathway inhibitor 3a): (Pharyngula:Prim-25, RNA in situ) PMID:21889616
- dla (deltaA): (Pharyngula:Prim-5, immunohistochemistry) PMID:19924821; (Segmentation:5-9 somites, RNA in situ) PMID:18776899; 2 more
- dnm3a (dynamin 3a): (Hatching:Long-pec, RNA in situ) PMID:24643020; (Pharyngula:Prim-5, RNA in situ) PMID:24643020; 1 more
- dtx1 (deltex E3 ubiquitin ligase 1): (Hatching:Long-pec, RNA in situ) PMID:26714454; (Larval:Protruding-mouth, RNA in situ) PMID:26714454; 3 more
- eef1a1l1 (eukaryotic translation elongation factor 1 alpha 1, like 1): (Larval:Day 5, RNA in situ); (Pharyngula:Prim-25, RNA in situ); 1 more
- efnb2a (ephrin B2a): (Segmentation:14-19 somites, RNA in situ)
- elavl3 (ELAV like RNA binding protein 3): (Segmentation:14-19 somites, RNA in situ) PMID:22951640; (Segmentation:5-9 somites, RNA in situ) PMID:22951640; 3 more
- etv5a (ETS variant transcription factor 5a): (Segmentation:10-13 somites, RNA in situ)
- ext2 (exostosin glycosyltransferase 2): (Pharyngula:Prim-25, RNA in situ) PMID:15603738
- extl3 (exostosin like glycosyltransferase 3): (Hatching:Long-pec, RNA in situ) PMID:15603738; (Pharyngula:Prim-5, RNA in situ) PMID:15603738
- fabp7a (fatty acid binding protein 7, brain, a): (Pharyngula:Prim-5, RNA in situ); (Segmentation:20-25 somites, RNA in situ)
- fbrs (fibrosin): (Hatching:Long-pec, RNA in situ) PMID:28626003; (Pharyngula:Prim-5, RNA in situ) PMID:28626003; 4 more
- fgfrl1a (fibroblast growth factor receptor like 1a): (Adult, northern) PMID:15652159; (Adult, RT-PCR) PMID:15652159
- fgfrl1b (fibroblast growth factor receptor like 1b): (Adult, northern) PMID:15652159; (Adult, RT-PCR) PMID:15652159
- fign (fidgetin): (Hatching:Pec-fin, RNA in situ) PMID:33069857; (Larval:Protruding-mouth, RNA in situ) PMID:33069857
- fignl1 (fidgetin like 1): (Pharyngula:Prim-5, RNA in situ) PMID:29535193; (Segmentation:14-19 somites, RNA in situ) PMID:29535193; 3 more
- fignl2 (fidgetin like 2): (Larval:Protruding-mouth, RNA in situ) PMID:33069857; (Hatching:Pec-fin, RNA in situ) PMID:33069857
- foxa1 (forkhead box A1): (Larval:Protruding-mouth, RNA in situ) PMID:23515471; (Pharyngula:Prim-25, RNA in situ) PMID:23515471
- glula (glutamate-ammonia ligase (glutamine synthase) a): (Larval:Protruding-mouth, RNA in situ) PMID:39519113; (Larval:Day 4, RNA in situ) PMID:39519113
- glulb (glutamate-ammonia ligase (glutamine synthase) b): (Segmentation:20-25 somites, RNA in situ)
- gnao1a (G protein subunit alpha o1a): (Segmentation:20-25 somites, RNA in situ); (Segmentation:14-19 somites, RNA in situ); 1 more
- gng3 (G protein subunit gamma 3): (Pharyngula:Prim-5, RNA in situ); (Segmentation:20-25 somites, RNA in situ)
- gpr161b (G protein-coupled receptor 161b): (Segmentation:14-19 somites, RNA in situ) PMID:18755178
- grinab (glutamate ionotropic receptor NMDA type subunit associated protein 1b): (Segmentation:10-13 somites, RNA in situ) PMID:22240901
- her2 (hairy-related 2): (Segmentation:14-19 somites, RNA in situ) PMID:26714454; (Pharyngula:Prim-5, RNA in situ) PMID:26714454; 1 more
- her4.1 (hairy-related 4, tandem duplicate 1): (Segmentation:5-9 somites, RNA in situ) PMID:18776899
- her8a (hairy-related 8a): (Pharyngula:Prim-5, RNA in situ) PMID:26714454; (Segmentation:14-19 somites, RNA in situ) PMID:26714454; 1 more
- hes1 (hes family bHLH transcription factor 1): (Gastrula:Bud, RNA in situ) PMID:40452564
- hes4 (hes family bHLH transcription factor 4): (Gastrula:Bud, RNA in situ) PMID:40452564
- hmgb1a (high mobility group box 1a): (Pharyngula:Prim-5, RNA in situ); (Pharyngula:Prim-25, RNA in situ); 3 more
- hnrnpaba (heterogeneous nuclear ribonucleoprotein A/Ba): (Segmentation:14-19 somites, RNA in situ); (Segmentation:20-25 somites, RNA in situ); 1 more
- hoxb3a (homeobox B3a): (Segmentation:10-13 somites, RNA in situ)
- hoxb5b (homeobox B5b): (Segmentation:14-19 somites, RNA in situ)
- hyou1 (hypoxia up-regulated 1): (Segmentation:14-19 somites, RNA in situ)
- id1 (inhibitor of DNA binding 1, HLH protein): (Segmentation:20-25 somites, RNA in situ)
- id:ibd2249 (id:ibd2249): (Segmentation:14-19 somites, RNA in situ)
- id:ibd2270 (id:ibd2270): (Pharyngula:Prim-5, RNA in situ)
- id:ibd2704 (id:ibd2704): (Pharyngula:Prim-5, RNA in situ)
- id:ibd3021 (id:ibd3021): (Segmentation:10-13 somites, RNA in situ)
- id:ibd3148 (id:ibd3148): (Segmentation:10-13 somites, RNA in situ)
- isl1a (ISL LIM homeobox 1a): (Pharyngula:Prim-5, RNA in situ) PMID:15603738; (Pharyngula:Prim-5, RNA in situ) PMID:26094551
- khdrbs1a (KH RNA binding domain containing, signal transduction associated 1a): (Hatching:Long-pec, RNA in situ); (Pharyngula:Prim-25, RNA in situ); 3 more
- khdrbs1b (KH RNA binding domain containing, signal transduction associated 1b): (Pharyngula:Prim-5, RNA in situ); (Segmentation:20-25 somites, RNA in situ); 3 more
- kics2 (KICSTOR subunit 2): (Hatching:Long-pec, RNA in situ) PMID:39824192; (Pharyngula:Prim-5, RNA in situ) PMID:39824192
- kif1b (kinesin family member 1B): (Pharyngula:Prim-15, RNA in situ) PMID:19503091; (Larval:Protruding-mouth, RNA in situ) PMID:19503091
- kifbp (kinesin family binding protein): (Pharyngula:Prim-15, RNA in situ) PMID:18192286
- kpnb1 (karyopherin subunit beta 1): (Segmentation:14-19 somites, RNA in situ); (Segmentation:20-25 somites, RNA in situ)
- l1cama (L1 cell adhesion molecule, paralog a): (Pharyngula:Prim-5, RNA in situ)
- lmo2 (LIM domain only 2 (rhombotin-like 1)): (Segmentation:26+ somites, RNA in situ) PMID:15621533
- marcksb (myristoylated alanine-rich protein kinase C substrate b): (Pharyngula:Prim-5, RNA in situ) PMID:23537994
- mbpa (myelin basic protein a): (Larval:Protruding-mouth, RNA in situ) PMID:19503091
- mims2 (mitochondrial inner membrane structural 2): (Larval:Protruding-mouth, RNA in situ) PMID:30366982; (Pharyngula:Prim-5, RNA in situ) PMID:30366982
- mir199-3a (microRNA 199-3a): (Larval:Protruding-mouth, RNA in situ) PMID:24643020; (Pharyngula:Prim-5, RNA in situ) PMID:24643020; 1 more
- mir214a (microRNA 214a): (Hatching:Long-pec, RNA in situ) PMID:24643020; (Larval:Protruding-mouth, RNA in situ) PMID:24643020; 1 more
- mir218a-1 (microRNA 218a-1): (Larval:Protruding-mouth, RNA in situ) PMID:21385766
- nes (nestin): (Pharyngula:Prim-5, RNA in situ) PMID:17651502
- neurod1 (neuronal differentiation 1): (Segmentation:20-25 somites, RNA in situ); (Segmentation:14-19 somites, RNA in situ)
- neurog1 (neurogenin 1): (Pharyngula:Prim-5, RNA in situ) PMID:21610036; (Larval:Day 4, RNA in situ) PMID:37746814
- nkx6-1 (NK6 homeobox 1): (Segmentation:10-13 somites, RNA in situ) PMID:26329351; (Segmentation:14-19 somites, RNA in situ) PMID:26329351
- nomo (nodal modulator): (Hatching:Long-pec, RNA in situ) PMID:30539698; (Larval:Protruding-mouth, RNA in situ) PMID:30539698; 1 more
- npc1 (Niemann-Pick disease, type C1): (Pharyngula:Prim-5, RNA in situ) PMID:21576600
- nsd2 (nuclear receptor binding SET domain protein 2): (Hatching:Long-pec, RNA in situ) PMID:28654864; (Pharyngula:Prim-25, RNA in situ) PMID:28654864; 2 more
- nsfb (N-ethylmaleimide-sensitive factor b): (Pharyngula:Prim-5, RNA in situ) PMID:26618645
- otx2b (orthodenticle homeobox 2b): (Pharyngula:Prim-5, RNA in situ) PMID:17148682
- pax2a (paired box 2a): (Pharyngula:Prim-5, RNA in situ) PMID:17148682
- pax3a (paired box 3a): (Segmentation:14-19 somites, RNA in situ) PMID:17094960; (Pharyngula:Prim-5, RNA in situ) PMID:17094960; 4 more
- pax7a (paired box 7a): (Segmentation:10-13 somites, RNA in situ) PMID:17094960; (Segmentation:5-9 somites, RNA in situ) PMID:17094960; 1 more
- pcdh10b (protocadherin 10b): (Pharyngula:Prim-5, RNA in situ); (Segmentation:14-19 somites, RNA in situ)
- phc2a (polyhomeotic homolog 2a (Drosophila)): (Pharyngula:Prim-5, RNA in situ)
- phip (PHIP subunit of CUL4-Ring ligase complex): (Pharyngula:Prim-15, RNA in situ) PMID:37891482; (Pharyngula:Prim-25, RNA in situ) PMID:37891482
- pink1 (PTEN induced kinase 1): (Hatching:Long-pec, RNA in situ) PMID:18701682
- plk1 (polo-like kinase 1 (Drosophila)): (Pharyngula:Prim-5, RNA in situ) PMID:20625580
- plk2a (polo-like kinase 2a (Drosophila)): (Hatching:Long-pec, RNA in situ) PMID:26004360; (Pharyngula:Prim-25, RNA in situ) PMID:26004360; 2 more
- plk4 (polo-like kinase 4 (Drosophila)): (Pharyngula:Prim-5, RNA in situ) PMID:20625580
- plscr3b (phospholipid scramblase 3b): (Segmentation:14-19 somites, RNA in situ); (Pharyngula:Prim-5, RNA in situ)
- pnrc2 (proline-rich nuclear receptor coactivator 2): (Segmentation:10-13 somites, RNA in situ) PMID:28648842; (Segmentation:14-19 somites, RNA in situ) PMID:28648842
- polr3b (polymerase (RNA) III (DNA directed) polypeptide B): (Larval:Protruding-mouth, RNA in situ) PMID:18044988; (Pharyngula:Prim-5, RNA in situ) PMID:18044988; 1 more
- pou3f1 (POU class 3 homeobox 1): (Pharyngula:Prim-25, RNA in situ); (Segmentation:14-19 somites, RNA in situ); 1 more
- prnprs3 (prion protein, related sequence 3): (Pharyngula:Prim-5, immunohistochemistry) PMID:21042590
- ptmaa (prothymosin alpha a): (Segmentation:20-25 somites, RNA in situ) PMID:18351673
- racgap1 (Rac GTPase activating protein 1): (Segmentation:14-19 somites, RNA in situ) PMID:27339293; (Pharyngula:Prim-5, RNA in situ) PMID:27339293
- rbbp4 (retinoblastoma binding protein 4): (Segmentation:14-19 somites, RNA in situ)
- reln (reelin): (Hatching:Long-pec, RNA in situ) PMID:18701682
- rhoua (ras homolog family member Ua): (Pharyngula:Prim-25, RNA in situ) PMID:24607366; (Pharyngula:Prim-5, RNA in situ) PMID:24607366
- rln3a (relaxin 3a): (Segmentation:20-25 somites, RNA in situ); (Pharyngula:Prim-5, RNA in situ)
- rps2 (ribosomal protein S2): (Larval:Day 5, RNA in situ); (Pharyngula:Prim-25, RNA in situ)
- rtn1a (reticulon 1a): (Segmentation:14-19 somites, RNA in situ)
- s1pr1 (sphingosine-1-phosphate receptor 1): (Pharyngula:Prim-5, RNA in situ) PMID:26094551
- serinc1 (serine incorporator 1): (Pharyngula:Prim-5, RNA in situ)
- si:dkey-56m19.5 (si:dkey-56m19.5): (Segmentation:20-25 somites, RNA in situ)
- slc1a3a (solute carrier family 1 member 3a): (Segmentation:14-19 somites, RNA in situ) PMID:25284327
- snai2 (snail family zinc finger 2): (Segmentation:10-13 somites, RNA in situ) PMID:30208064
- sox11b (SRY-box transcription factor 11b): (Segmentation:14-19 somites, RNA in situ) PMID:19007914; (Segmentation:10-13 somites, RNA in situ) PMID:19007914
- sox19b (SRY-box transcription factor 19b): (Pharyngula:Prim-5, RNA in situ)
- sox2 (SRY-box transcription factor 2): (Pharyngula:Prim-5, RNA in situ); (Segmentation:20-25 somites, RNA in situ)
- sox3 (SRY-box transcription factor 3): (Pharyngula:Prim-25, RNA in situ); (Segmentation:20-25 somites, RNA in situ); 5 more
- ssb (small RNA binding exonuclease protection factor La): (Segmentation:20-25 somites, RNA in situ)
- stam (signal transducing adaptor molecule (SH3 domain and ITAM motif) 1): (Pharyngula:Prim-5, RNA in situ)
- stmn1b (stathmin 1b): (Pharyngula:Prim-5, RNA in situ); (Segmentation:20-25 somites, RNA in situ); 2 more
- stum (stum, mechanosensory transduction mediator homolog): (Pharyngula:Prim-5, RNA in situ)
- syne2b (spectrin repeat containing, nuclear envelope 2b): (Segmentation:14-19 somites, RNA in situ) PMID:34222245
- tal1 (T-cell acute lymphocytic leukemia 1): (Segmentation:26+ somites, RNA in situ) PMID:15621533
- tango2 (transport and golgi organization 2 homolog (Drosophila)): (Pharyngula:Prim-5, RNA in situ) PMID:36261532
- trim33 (tripartite motif containing 33): (Segmentation:14-19 somites, RNA in situ)
- ttc28 (tetratricopeptide repeat domain 28): (Pharyngula:Prim-5, RNA in situ) PMID:29738714
- tuba1b (tubulin, alpha 1b): (Segmentation:14-19 somites, RNA in situ)
- tuba1c (tubulin, alpha 1c): (Segmentation:14-19 somites, RNA in situ)
- wnt9a (wingless-type MMTV integration site family, member 9A): (Pharyngula:Prim-5, RNA in situ) PMID:20566374; (Larval:Day 4, RNA in situ) PMID:20566374
- wu:fb17b11 (wu:fb17b11): (Segmentation:20-25 somites, RNA in situ); (Pharyngula:Prim-25, RNA in situ)
- wu:fb71f10 (wu:fb71f10): (Pharyngula:Prim-5, RNA in situ)
- wu:fc24e06 (wu:fc24e06): (Hatching:Long-pec, RNA in situ); (Pharyngula:Prim-25, RNA in situ); 2 more
- wu:fc57f07 (wu:fc57f07): (Pharyngula:Prim-25, RNA in situ); (Hatching:Long-pec, RNA in situ)
- zbtb11 (zinc finger and BTB domain containing 11): (Pharyngula:Prim-5, RNA in situ) PMID:28382966; (Segmentation:20-25 somites, RNA in situ) PMID:28382966
- zdhhc17 (zDHHC palmitoyltransferase 17): (Pharyngula:Prim-5, RNA in situ) PMID:26232532; (Segmentation:20-25 somites, RNA in situ) PMID:26232532; 1 more
- zic2b (zic family member 2 (odd-paired homolog, Drosophila) b): (Segmentation:10-13 somites, RNA in situ); (Segmentation:20-25 somites, RNA in situ); 1 more
- zic3 (zic family member 3 heterotaxy 1 (odd-paired homolog, Drosophila)): (Pharyngula:Prim-15, RNA in situ) PMID:27725766

Identifier: ZFA:0000396
Parent terms: is a anatomical system
Child terms with annotated genes: central nervous system (6550); peripheral nervous system (1290); sensory system (5070); primitive meninx (13); autonomic nervous system (31); nerve (125); ependymal cell (13); glial cell (71); neuron (1169)
